Gene set: KINGS-1
Species: Homo sapiens
Database: Harmonizome dataset Sanger Dependency Map Cancer Cell Line Proteomics
Link: https://cellmodelpassports.sanger.ac.uk/passports/SIDM00612
Set type: cell line
Association: gene-cell line associations by differential expression of genes across cell lines
Measurement: protein expression by mass spectrometry

Higher abundance (98):
GBE1 CAMK2D NLRP2 MPHOSPH8 NRCAM P4HA1 MLST8 DCBLD2 CLTA NF2 DCBLD1 POC1B CSNK2A2 DTNA DST NES DYNC2H1 CTNNAL1 POLR2D PYGB CTSB CEBPE TPP1 DLGAP5 CD58
CTSH ENDOD1 PTPN12 CAPN5 PLOD1 AKAP12 WDR41 PEG10 CRBN GYS1 NPC2 SUMF1 NT5DC3 ATF4 GNAI2 GYS2 TMT1B P4HTM NYAP1 PALLD MNX1 MAP4 LOC105371966 MAP1B CSRP2
CXCL11 ANKFY1 MACF1 GLB1 SSNA1 SLC12A2 CXXC5 LMCD1 ARHGAP4 MTOR KHDRBS3 RPUSD2 CLIC4 UHRF2 GPN1 FBLIM1 PGK2 ITGB8 CAVIN2 CLTCL1 MICALL2 CHD1L AGMAT GLMN SERPINA10
TOM1L2 CRYAB PDLIM4 SLC5A3 RPS6KA4 KATNAL2 GSN MYLK BOD1L1 CLIP2 EHD2 SNTB2 QSER1 IQGAP2 IGFBP7 PTPRZ1 ECE1 HOXD3 CD151 CALD1 EEA1 ZFTRAF1 MRC2

Lower abundance (98):
- SYNGR2 (synaptogyrin 2)
- YARS2 (tyrosyl-tRNA synthetase 2)
- PTRHD1 (peptidyl-tRNA hydrolase domain containing 1)
- NKIRAS1 (NFKB inhibitor interacting Ras like 1)
- ARHGEF34P (Rho guanine nucleotide exchange factor 34, pseudogene)
- DUSP12 (dual specificity phosphatase 12)
- TCF20 (transcription factor 20)
- SNW1 (SNW domain containing 1)
- DDX21 (DExD-box helicase 21)
- SMARCA5 (SNF2 related chromatin remodeling ATPase 5)
- NOL11 (nucleolar protein 11)
- UBA52 (ubiquitin A-52 residue ribosomal protein fusion product 1)
- ANO1 (anoctamin 1)
- ZFAND3 (zinc finger AN1-type containing 3)
- NT5C3B (5'-nucleotidase, cytosolic IIIB)
- DDX52 (DExD-box helicase 52)
- MAFF (MAF bZIP transcription factor F)
- C9orf40 (chromosome 9 open reading frame 40)
- WDR46 (WD repeat domain 46)
- NUCLEOLIN (nucleolin multifunctional protein)
- CCDC86 (coiled-coil domain containing 86)
- GNL3L (G protein nucleolar 3 like)
- MRPS14 (mitochondrial ribosomal protein S14)
- SCUBE1 (signal peptide, CUB domain and EGF like domain containing 1)
- C1orf174 (chromosome 1 open reading frame 174)
- CWC25 (CWC25 spliceosome associated protein)
- PDCD11 (programmed cell death 11)
- SOAT1 (sterol O-acyltransferase 1)
- KIF14 (kinesin family member 14)
- MRPL52 (mitochondrial ribosomal protein L52)
- SLC44A1 (solute carrier family 44 member 1)
- ZNF638 (zinc finger protein 638)
- BAZ1A (bromodomain adjacent to zinc finger domain 1A)
- HECTD3 (HECT domain E3 ubiquitin protein ligase 3)
- COG1 (component of oligomeric golgi complex 1)
- NUP210 (nucleoporin 210)
- TMEM160 (transmembrane protein 160)
- SNUPN (snurportin 1)
- MRPL57 (mitochondrial ribosomal protein L57)
- SORD (sorbitol dehydrogenase)
- COX4I1 (cytochrome c oxidase subunit 4I1)
- ASB6 (ankyrin repeat and SOCS box containing 6)
- SAP130 (Sin3A associated protein 130)
- COIL (coilin)
- RIPK2 (receptor interacting serine/threonine kinase 2)
- INTS3 (integrator complex subunit 3)
- COMMD6 (COMM domain containing 6)
- NOLC1 (nucleolar and coiled-body phosphoprotein 1)
- NGDN (neuroguidin)
- BRINP1 (BMP/retinoic acid inducible neural specific 1)
- MRPS31 (mitochondrial ribosomal protein S31)
- AP1S1 (adaptor related protein complex 1 subunit sigma 1)
- MTHFD2 (methylenetetrahydrofolate dehydrogenase (NADP+ dependent) 2, methenyltetrahydrofolate cyclohydrolase)
- TNFRSF21 (TNF receptor superfamily member 21)
- DNTTIP2 (deoxynucleotidyltransferase terminal interacting protein 2)
- ELF2 (E74 like ETS transcription factor 2)
- AIRIM (AFG2 interacting ribosome maturation factor)
- SYMPK (symplekin scaffold protein)
- CHEK2 (checkpoint kinase 2)
- NIFK (nucleolar protein interacting with the FHA domain of MKI67)
- MIR513A1 (microRNA 513a-1)
- RBM34 (RNA binding motif protein 34)
- HINT3 (histidine triad nucleotide binding protein 3)
- RRP15 (ribosomal RNA processing 15 homolog)
- ZC3H13 (zinc finger CCCH-type containing 13)
- HAX1 (HCLS1 associated protein X-1)
- DDX56 (DEAD-box helicase 56)
- CWC27 (CWC27 spliceosome associated cyclophilin)
- MRPS28 (mitochondrial ribosomal protein S28)
- NIP7 (nucleolar pre-rRNA processing protein NIP7)
- SETD2 (SET domain containing 2, histone lysine methyltransferase)
- WDR37 (WD repeat domain 37)
- CXADR (CXADR cell adhesion molecule)
- COL13A1 (collagen type XIII alpha 1 chain)
- WDR33 (WD repeat domain 33)
- TRMT1 (tRNA methyltransferase 1)
- MRPS15 (mitochondrial ribosomal protein S15)
- PNPT1 (polyribonucleotide nucleotidyltransferase 1)
- CCDC137 (coiled-coil domain containing 137)
- RBM4 (RNA binding motif protein 4)
- DDI2 (DDI proteasomal shuttling factor 2)
- VPS53 (VPS53 subunit of GARP complex)
- FBL (fibrillarin rRNA 2'-O-methyltransferase)
- MAOB (monoamine oxidase B)
- CEBPZ (CCAAT enhancer binding protein zeta)
- RBM42 (RNA binding motif protein 42)
- SRFBP1 (serum response factor binding protein 1)
- KIAA1143 (KIAA1143)
- PRKAR1B (protein kinase cAMP-dependent type I regulatory subunit beta)
- GLRX5 (glutaredoxin 5)
- SIRT6 (sirtuin 6)
- UTP18 (UTP18 small subunit processome component)
- MPHOSPH10 (M-phase phosphoprotein 10)
- WTAP (WT1 associated protein)
- RABGGTA (Rab geranylgeranyltransferase subunit alpha)
- COX7C (cytochrome c oxidase subunit 7C)
- LOC105369971
- C1orf35 (chromosome 1 open reading frame 35)
